cobalamin transport
Rattus norvegicus, Gene Ontology annotations

The directed movement of cobalamin (vitamin B12), a water-soluble vitamin characterized by possession of a corrin nucleus containing a cobalt atom, into, out of or within a cell, or between cells, by means of some agent such as a transporter or pore.

Identifier: GO:0015889
Synonyms: vitamin B12 transport
Parent terms: is a vitamin transport; is a nitrogen compound transport
Aspect: biological process
Evidence codes: IBA biological aspect of ancestor; IEA electronic annotation; IMP mutant phenotype; ISO sequence orthology; ISS sequence or structural similarity; TAS traceable author statement

Genes annotated directly (8):
- Abcc1 (ATP binding cassette subfamily C member 1): involved in, IEA; ISO
- Abcd4 (ATP binding cassette subfamily D member 4): involved in, IEA; ISO
- Amn (amnion associated transmembrane protein): involved in, IEA; ISO
- Cblif (cobalamin binding intrinsic factor): involved in, IEA; IBA; ISO
- Cd320 (CD320 molecule): involved in, ISS; ISO
- Cubn (cubilin): involved in, IMP PMID:14576052; ISO
- Lmbrd1 (LMBR1 domain containing 1): involved in, IEA
- Tcn2 (transcobalamin 2): involved in, TAS PMID:10714245; IEA; ISS; IBA; 1 more
